Organism: Homo sapiens
Source: miEAA, miRTarBase mature

microRNAs (58):
hsa-miR-3689b-3p, hsa-miR-2114-5p, hsa-miR-1827, hsa-miR-6780a-5p, hsa-miR-4780, hsa-miR-4252, hsa-miR-485-5p, hsa-miR-6883-5p, hsa-miR-30b-3p, hsa-miR-4478, hsa-miR-4793-3p, hsa-miR-30c-2-3p, hsa-miR-887-5p, hsa-miR-335-5p, hsa-miR-4649-5p, hsa-miR-4768-3p, hsa-miR-6893-5p, hsa-miR-623, hsa-miR-149-3p, hsa-miR-6808-5p, hsa-miR-6512-3p, hsa-miR-6720-5p, hsa-miR-7160-5p, hsa-miR-940, hsa-miR-890,
hsa-miR-6729-5p, hsa-miR-5588-3p, hsa-miR-1273h-5p, hsa-miR-508-5p, hsa-miR-4486, hsa-miR-661, hsa-miR-3689c, hsa-miR-7977, hsa-miR-6788-5p, hsa-miR-1276, hsa-miR-26b-5p, hsa-miR-125b-5p, hsa-miR-4649-3p, hsa-miR-5690, hsa-miR-6779-5p, hsa-miR-6866-3p, hsa-miR-3929, hsa-miR-30c-1-3p, hsa-miR-188-5p, hsa-miR-4722-5p, hsa-miR-6780b-3p, hsa-miR-4728-5p, hsa-miR-6884-5p, hsa-miR-6785-5p, hsa-miR-7703,
hsa-miR-939-3p, hsa-miR-665, hsa-miR-766-3p, hsa-miR-6799-5p, hsa-miR-6849-3p, hsa-miR-7106-5p, hsa-miR-20b-3p, hsa-miR-3689a-3p

microRNA set: SLC16A4
